# response to cortisol

Organism: Danio rerio
Source: Gene Ontology annotations
Aspect: biological process
Evidence codes: IDA direct assay; IMP mutant phenotype

Any process that results in a change in state or activity of a cell or an organism (in terms of movement, secretion, enzyme production, gene expression, etc.) as a result of a cortisol stimulus. Cortisol is the major natural glucocorticoid synthesized in the zona fasciculata of the adrenal cortex; it affects the metabolism of glucose, protein, and fats and has appreciable mineralocorticoid activity. It also regulates the immune system and affects many other functions.

Genes annotated directly (2):
- crhr1 (corticotropin releasing hormone receptor 1): acts upstream of or within, IMP PMID:33503614
- cyp2k22 (cytochrome P450, family 2, subfamily K, polypeptide 22): acts upstream of or within, IDA PMID:26308493

Identifier: GO:0051414
Synonyms: response to cortisol stimulus; response to hydrocortisone stimulus
Parent terms: is a response to glucocorticoid; is a response to alcohol; is a response to ketone
